microRNA set: ATG12
Species: Homo sapiens
Database: miEAA, miRTarBase mature

microRNAs (60):
hsa-let-7a-5p, hsa-let-7b-5p, hsa-let-7c-5p, hsa-let-7d-5p, hsa-let-7e-5p, hsa-let-7f-5p, hsa-let-7g-5p, hsa-let-7i-5p, hsa-miR-101-3p, hsa-miR-103a-3p, hsa-miR-106a-3p, hsa-miR-107, hsa-miR-1184, hsa-miR-1205, hsa-miR-1227-3p, hsa-miR-1247-3p, hsa-miR-1285-3p, hsa-miR-17-3p, hsa-miR-1827, hsa-miR-1910-3p, hsa-miR-196a-3p, hsa-miR-200b-3p, hsa-miR-200b-5p, hsa-miR-2355-3p, hsa-miR-23b-3p,
hsa-miR-30b-5p, hsa-miR-30d-5p, hsa-miR-3158-5p, hsa-miR-3187-5p, hsa-miR-377-5p, hsa-miR-3927-3p, hsa-miR-3942-5p, hsa-miR-4451, hsa-miR-4458, hsa-miR-4500, hsa-miR-455-3p, hsa-miR-4684-3p, hsa-miR-4703-5p, hsa-miR-5189-5p, hsa-miR-548ao-3p, hsa-miR-550b-2-5p, hsa-miR-5697, hsa-miR-582-5p, hsa-miR-6086, hsa-miR-612, hsa-miR-633, hsa-miR-6504-3p, hsa-miR-6511a-5p, hsa-miR-6512-3p, hsa-miR-661,
hsa-miR-6720-5p, hsa-miR-6799-5p, hsa-miR-6807-5p, hsa-miR-6831-5p, hsa-miR-6849-3p, hsa-miR-6860, hsa-miR-802, hsa-miR-885-5p, hsa-miR-939-3p, hsa-miR-98-5p
